# chemical compound accumulation: increased (lysophosphatidylcholine)

Organism: Saccharomyces cerevisiae S288C
Source: Saccharomyces Genome Database phenotype annotations

Genes whose perturbation gives this phenotype (5):
- PHO84 (phosphate transporter PHO84): null, classical genetics, level of lysophosphatidylcholine significantly increased relative to wt cells PMID:32462239
- PHO86 (Pho86p): null, classical genetics, level of lysophosphatidylcholine significantly increased relative to wt cells PMID:32462239
- PHO87 (SPX domain-containing inorganic phosphate transporter): null, classical genetics, level of lysophosphatidylcholine significantly increased relative to wt cells PMID:32462239
- PHO89 (Pho89p): null, classical genetics, level of lysophosphatidylcholine significantly increased relative to wt cells PMID:32462239
- SND3 (Snd3p): null, classical genetics, level of lysophosphatidylcholine significantly increased relative to wt cells PMID:32462239

Parent terms: is a chemical compound accumulation: increased
